FMN biosynthetic process
Arabidopsis thaliana, Gene Ontology annotations

The chemical reactions and pathways resulting in the formation of FMN, the oxidized form of flavin mononucleotide (riboflavin 5'-(dihydrogen phosphate)), which acts as a coenzyme for a number of oxidative enzymes including NADH dehydrogenase.

Identifier: GO:0009398
Synonyms: FMN anabolism; FMN biosynthesis; FMN formation; FMN synthesis
Parent terms: is a ribonucleoside monophosphate biosynthetic process; is a ribonucleotide biosynthetic process; is a flavin-containing compound biosynthetic process; is a FMN metabolic process
Aspect: biological process
Evidence codes: IBA biological aspect of ancestor; IEA electronic annotation

Genes annotated directly (1):
- FMN/FHY (riboflavin kinase/FMN hydrolase): involved in, IEA; IBA
